Gene set: mmu-miR-1899
Species: Mus musculus
Database: Enrichr library TargetScan microRNA 2017
Set type: predicted targets of a microRNA
Resource: http://www.targetscan.org/

Genes (414):
Abat, Abra, Acap2, Acrbp, Acta1, Adamts18, Adamts5, Adamts6, Ago1, Alg10, Amot, Amotl1, Ankrd13b, Ankrd13d, Ankrd27, Ankrd34b, Ankrd50, Apbb2, Aph1a, Arf1, ARGFX, Arhgef10, Arhgef12, Arhgef39, Arid3b,
Armcx3, Asap2, Asap3, Atp6v0a2, Atp6v0c, Atp6v1g2, Atp7a, Atp8b3, Atxn7l3b, Auh, Avp, Bag2, Bcl11b, Bend3, Brd4, Brms1l, Bsn, C16ORF89, C1ORF21, C1ORF226, C5ar2, C5ORF22, C6ORF106, C6ORF120, C6ORF89,
Cacna2d1, Capn11, Cbfa2t2, Cbfa2t3, Ccdc126, Cd151, Cd276, Cdk14, Cdk9, Cdsn, Chd9, Chmp1a, Chmp4b, Chrna1, Chrna5, Chst3, Chst4, Clcn4, Cldn23, Cldn6, Clic5, Clpsl2, Clrn3, Clybl, Cmip,
Col10a1, Col9a1, Cpt1a, Crct1, Creb3l2, Crtap, Cry2, Csnk1d, Ctsc, Cxcl12, Cyp27b1, D5Ertd579e, D630045J12Rik, Daam2, Dbndd1, Dcun1d1, Ddit3, Deaf1, Des, Dlg2, Dlg3, Dmpk, Dolpp1, Dph3, Dtx4,
Edc3, Efcc1, Egr3, Elmod1, Eml4, Emp1, Epb41l4b, Epg5, Epha4, Epha5, Eps8l1, Erbb2, Ercc4, Esam, Fam107b, Fam219a, Fam53b, Fam53c, Farp2, Fibp, Fis1, Fkbp10, Flot1, Fmnl3, Foxi2,
Foxk1, Foxo3, Fras1, Frmd5, Frmd8, Fxr1, Fzd1, Gabbr2, Gabrg1, Galm, Galnt7, Gata5, Gdf10, Gfra1, Ghsr, Gid4, Gkn1, Gldn, Glrx, Gnaz, Gng2, Gpihbp1, Gpr153, Gpt2, Grip2,
Gse1, Gtpbp1, Hcn2, Hddc3, HIST2H2BF, Hk1, Hlcs, Hmg20a, Hnf4a, Hoxb9, Hps3, Hs6st3, Hycc2, Igsf10, Igsf3, Il12a, Inava, Ing5, Insyn2a, Irs2, Islr2, Isy1, Itih6, Jakmip3, Kbtbd12,
Kcna6, Kcnc1, Elk3, Kcnip4, Kcnv2, Kctd10, Kctd15, Kctd20, Kdm2a, Kif5c, Ldah, Ldlrap1, Lin7c, Lmo4, Lmtk3, Lnx1, Loxl3, Lpp, Lrp4, Lrrc28, Lypd6, Fez1, Mab21l3, Maco1, Mafg,
Magi2, Map6, Mapk4, Mbnl3, Mbtps1, Mbtps2, Mcrs1, Mdga1, Mettl1, Mien1, Mllt11, Mmab, Mmp25, Mpp3, Mras, Mrpl22, Mturn, Naglu, Nags, Nav1, Ncor2, Ndrg1, Necap2, Neil3, Nfia,
Nipal3, Nkx2-2, Nova1, Npc2, Ntng1, Ntrk3, Nudt16, Nufip2, Onecut2, Opa1, Pacc1, Pakap, Pcmtd2, Pcnp, Peg3, Phf21a, Phospho1, Pi4k2a, Piezo2, Pip4k2b, Pip5k1c, Pitpnb, Plbd2, Plekhg4, Plxna4,
Poc1b, Pou2f1, Pou4f1, Ppcdc, Ppm1a, Ppm1h, Ppm1l, Ppme1, Prdm2, Mbp, Prkab1, Prkg1, Prpf4b, Prr12, Psd2, Psen1, Psmb2, Psme3ip1, Pura, Pus7l, Pxdn, Qtrt2, Rab1b, Ran, Rap2a,
Rara, Rd3, Reep6, Reps1, Rfx2, Rfx7, Rgma, Rgs4, Rgs7, Rgsl1, Rhbdl3, Rims3, Rnf114, Rnf144b, RNF175, Rnf180, Rnf185, Rora, Rps6ka1, Rps6ka3, Rragc, Rspo1, Rtl3, Runx1, Runx3,
Rxfp2, Ryr2, Samd7, Scai, Scly, Scn5a, Sec14l2, Sec16b, Sec23ip, Sema4f, Sema5a, Sez6, Sfrp1, Sp5, Sgip1, Sh3pxd2b, She, Shisa6, Shisa7, Six6, Skic3, Slc12a2, Slc15a2, Slc16a7, Slc16a9,
Slc17a8, Slc25a47, Slc40a1, Slc45a2, Slc6a1, Slit1, Smg1, Snn, Snx18, Sorl1, Sox6, Spast, Spdl1, Spef1, Sphkap, Spns1, Srgap1, St3gal2, Stag3, Stau2, Stk4, Stxbp5, Synj1, Synrg, Sys1,
Tab3, Tacr1, Tbl2, Tead1, Tenm1, Tet1, Thrb, Thsd4, Tmcc1, Tmem117, Tmem121b, Tmem132b, Tmem151a, Tmem186, Tmem201, Tmem217, Tmem252, Tmpo, Tmtc4, Tnfsf15, Tnik, Tnrc6b, Tob2, Tomm40, TPD52L3,
Tpm2, Tpst1, Trak2, Tram2, Trim54, Trim9, Trmt61a, Ttll11, Txnrd1, Uba6, Ubald2, Ubash3a, Ube2k, Ube4b, Unc13a, Ush1g, Usp12, Usp9x, Utp15, Vps53, Washc4, Wdr82, Yeats2, Zbtb7a, Zcchc14,
Zfp1, Zfp385a, Zfp385b, Zfp407, Zfp507, Zfp667, Zfp689, Zic5, Zkscan2, Zmat3, ZNF25, ZNF275, ZNF790, Zswim2
